# Jacksonian Seizure

Organism: Homo sapiens
Source: DisGeNET, curated associations
Class: Disease or Syndrome

Associated genes (101):
- ABAT (4-aminobutyrate aminotransferase): score 0.30; CTD; 1 papers
- ACAT1 (acetyl-CoA acetyltransferase 1): score 0.30; CTD; 1 papers
- ACHE (acetylcholinesterase (Yt blood group)): score 0.30; CTD; 2 papers
- ADCYAP1 (adenylate cyclase activating polypeptide 1): score 0.30; CTD; 1 papers
- ADORA2A (adenosine A2a receptor): score 0.30; CTD; 1 papers
- ADRA1B (adrenoceptor alpha 1B): score 0.30; CTD; 1 papers
- AGT (angiotensinogen): score 0.30; CTD; 1 papers
- ALAD (aminolevulinate dehydratase): score 0.30; CTD; 1 papers
- ALPL (alkaline phosphatase, biomineralization associated): score 0.30; CTD; 2 papers
- APEX1 (apurinic/apyrimidinic endodeoxyribonuclease 1): score 0.30; CTD; 1 papers
- APOE (apolipoprotein E): score 0.30; CTD; 1 papers
- ATP7A (ATPase copper transporting alpha): score 0.30; CTD; 1 papers
- BCHE (butyrylcholinesterase): score 0.30; CTD; 3 papers
- BDNF (brain derived neurotrophic factor): score 0.30; CTD; 3 papers
- CAT (catalase): score 0.30; CTD; 3 papers
- CCK (cholecystokinin): score 0.30; CTD; 1 papers
- CHAT (choline O-acetyltransferase): score 0.30; CTD; 1 papers
- CHRM1 (cholinergic receptor muscarinic 1): score 0.30; CTD; 5 papers
- CHRNA3 (cholinergic receptor nicotinic alpha 3 subunit): score 0.30; CTD; 1 papers
- CHRNA4 (cholinergic receptor nicotinic alpha 4 subunit): score 0.30; CTD; 2 papers
- CHRNA5 (cholinergic receptor nicotinic alpha 5 subunit): score 0.30; CTD; 2 papers
- CHRNA7 (cholinergic receptor nicotinic alpha 7 subunit): score 0.30; CTD; 5 papers
- CHRNB4 (cholinergic receptor nicotinic beta 4 subunit): score 0.30; CTD; 2 papers
- CLU (clusterin): score 0.30; CTD; 1 papers
- ABCC2 (ATP binding cassette subfamily C member 2): score 0.30; CTD; 1 papers
- CNR1 (cannabinoid receptor 1): score 0.30; CTD; 1 papers
- CRH (corticotropin releasing hormone): score 0.30; CTD; 6 papers
- CYP11A1 (cytochrome P450 family 11 subfamily A member 1): score 0.30; CTD; 1 papers
- DRD1 (dopamine receptor D1): score 0.30; CTD; 2 papers
- DRD2 (dopamine receptor D2): score 0.30; CTD; 3 papers
- DRD3 (dopamine receptor D3): score 0.30; CTD; 1 papers
- FAAH (fatty acid amide hydrolase): score 0.30; CTD; 1 papers
- FGF2 (fibroblast growth factor 2): score 0.30; CTD; 1 papers
- FOXG1 (forkhead box G1): score 0.30; CTD; 1 papers
- FOS (Fos proto-oncogene, AP-1 transcription factor subunit): score 0.30; CTD; 4 papers
- GABRA5 (gamma-aminobutyric acid type A receptor subunit alpha5): score 0.30; CTD; 1 papers
- GAD2 (glutamate decarboxylase 2): score 0.30; CTD; 2 papers
- GAMT (guanidinoacetate N-methyltransferase): score 0.30; CTD; 1 papers
- GNB3 (G protein subunit beta 3): score 0.30; CTD; 1 papers
- GRIK1 (glutamate ionotropic receptor kainate type subunit 1): score 0.30; CTD; 1 papers
- HTR1A (5-hydroxytryptamine receptor 1A): score 0.30; CTD; 3 papers
- HTR1B (5-hydroxytryptamine receptor 1B): score 0.30; CTD; 1 papers
- IDH2 (isocitrate dehydrogenase (NADP(+)) 2): score 0.30; CTD; 1 papers
- IFNB1 (interferon beta 1): score 0.30; CTD; 1 papers
- IL1B (interleukin 1 beta): score 0.30; CTD; 1 papers
- IL6 (interleukin 6): score 0.30; CTD; 1 papers
- IMPA1 (inositol monophosphatase 1): score 0.30; CTD; 1 papers
- INS (insulin): score 0.30; CTD; 2 papers
- KCNA2 (potassium voltage-gated channel subfamily A member 2): score 0.30; CTD; 1 papers
- KCNJ11 (potassium inwardly rectifying channel subfamily J member 11): score 0.30; CTD; 1 papers
- KCNQ2 (potassium voltage-gated channel subfamily Q member 2): score 0.30; CTD; 1 papers
- LEP (leptin): score 0.30; CTD; 1 papers
- LETM1 (leucine zipper and EF-hand containing transmembrane protein 1): score 0.30; CTD; 1 papers
- MECP2 (methyl-CpG binding protein 2): score 0.30; CTD; 1 papers
- MT3 (metallothionein 3): score 0.30; CTD; 1 papers
- NGF (nerve growth factor): score 0.30; CTD; 1 papers
- NGFR (nerve growth factor receptor): score 0.30; CTD; 1 papers
- NOS1 (nitric oxide synthase 1): score 0.30; CTD; 1 papers
- NOS2 (nitric oxide synthase 2): score 0.30; CTD; 1 papers
- NPY (neuropeptide Y): score 0.30; CTD; 3 papers
- OPRK1 (opioid receptor kappa 1): score 0.30; CTD; 2 papers
- OPRM1 (opioid receptor mu 1): score 0.30; CTD; 2 papers
- OXT (oxytocin/neurophysin I prepropeptide): score 0.30; CTD; 6 papers
- PAM (peptidylglycine alpha-amidating monooxygenase): score 0.30; CTD; 1 papers
- PDYN (prodynorphin): score 0.30; CTD; 1 papers
- POLG (DNA polymerase gamma, catalytic subunit): score 0.30; CTD; 2 papers
- POMC (proopiomelanocortin): score 0.30; CTD; 6 papers
- PRKCD (protein kinase C delta): score 0.30; CTD; 1 papers
- PTGS2 (prostaglandin-endoperoxide synthase 2): score 0.30; CTD; 1 papers
- PVALB (parvalbumin): score 0.30; CTD; 1 papers
- REST (RE1 silencing transcription factor): score 0.30; CTD; 1 papers
- SLC1A1 (solute carrier family 1 member 1): score 0.30; CTD; 1 papers
- SLC2A1 (solute carrier family 2 member 1): score 0.30; CTD; 3 papers
- SLC6A1 (solute carrier family 6 member 1): score 0.30; CTD; 1 papers
- SLC6A2 (solute carrier family 6 member 2): score 0.30; CTD; 1 papers
- SLC8A1 (solute carrier family 8 member A1): score 0.30; CTD; 1 papers
- SLC8A3 (solute carrier family 8 member A3): score 0.30; CTD; 1 papers
- SOD2 (superoxide dismutase 2): score 0.30; CTD; 1 papers
- SST (somatostatin): score 0.30; CTD; 3 papers
- SSTR2 (somatostatin receptor 2): score 0.30; CTD; 1 papers
- CDKL5 (cyclin dependent kinase like 5): score 0.30; CTD; 1 papers
- SYN2 (synapsin II): score 0.30; CTD; 1 papers
- TBCD (tubulin folding cofactor D): score 0.30; CTD; 1 papers
- TCF4 (transcription factor 4): score 0.30; CTD; 1 papers
- TRH (thyrotropin releasing hormone): score 0.30; CTD; 2 papers
- TSC1 (TSC complex subunit 1): score 0.30; CTD; 1 papers
- TSC2 (TSC complex subunit 2): score 0.30; CTD; 2 papers
- SLC30A1 (solute carrier family 30 member 1): score 0.30; CTD; 1 papers
- MPDZ (multiple PDZ domain crumbs cell polarity complex component): score 0.30; CTD; 1 papers
- NRP2 (neuropilin 2): score 0.30; CTD; 1 papers
- SIGMAR1 (sigma receptor chaperone 1): score 0.30; CTD; 1 papers
- PNKP (polynucleotide kinase 3'-phosphatase): score 0.30; CTD; 1 papers
- GHRL (ghrelin and obestatin prepropeptide): score 0.30; CTD; 1 papers
- RBFOX1 (RNA binding fox-1 homolog 1): score 0.30; CTD; 1 papers
- CNNM2 (cyclin and CBS domain divalent metal cation transport mediator 2): score 0.30; CTD; 1 papers
- PLPPR1 (phospholipid phosphatase related 1): score 0.30; CTD; 1 papers
- SLC17A7 (solute carrier family 17 member 7): score 0.30; CTD; 1 papers
- SLC12A5 (solute carrier family 12 member 5): score 0.30; CTD; 1 papers
- MIB1 (MIB E3 ubiquitin protein ligase 1): score 0.30; CTD; 1 papers
- PIGM (phosphatidylinositol glycan anchor biosynthesis class M): score 0.30; CTD; 1 papers
- HCN1 (hyperpolarization activated cyclic nucleotide gated potassium channel 1): score 0.30; CTD; 1 papers

UMLS: C0022333
